Microphthalmia/Coloboma 10
Rattus norvegicus, Rat Genome Database disease ontology annotations

Identifier: DOID:9000743
Synonyms: isolated microphthalmia and/or coloboma 10; isolated microphthalmia with coloboma 10; MCOPCB10
Parent terms: is a Isolated Microphthalmia with Coloboma
Evidence codes: ISO sequence orthology

Genes annotated directly (1):
- Rbp4 (retinol binding protein 4): ISO from OMIM; ISO from ClinVar PMID:25741868
